Organism: Homo sapiens
Source: Enrichr library Rummagene transcription factors
Set type: gene sets mined from supplementary tables of open-access papers
Resource: https://rummagene.com/

Genes (371):
CNOT1, DCTN1, TJP1, NSUN2, H1-1, GAPDH, RPS3, RRBP1, FARP1, HNRNPD, TUBB, CLASP2, MYL12A, PSMA4, MYO5A, YBX3, CCDC88C, EEF1A1, HDX, ZNF638, BAZ1A, LTBP1, RPLP2, PRMT5, SYNCRIP,
FLII, MYL12B, SRCAP, DDX17, USP10, NFX1, AZGP1, PUM1, POLR1A, RBM6, RANBP2, ROCK1, TUBB4B, ZC3HAV1, ZCCHC8, BRCA2, MOV10, SLIT2, MYO1C, MKI67, HNRNPCL1, SPTAN1, SMARCA5, RPS16, PDCD11,
WDR33, XRN2, PRDX2, HNRNPA1L3, PPM1A, MACF1, SON, SPTB, CDSN, IVNS1ABP, OSBPL8, PRSS3P2, TPR, PABPC3, SCAF4, TOP2B, TAF4B, MAP4, SF3B1, CDC42BPA, ARHGAP21, HSPA1B, PRRC2A, HNRNPUL2, ACLY,
MAP7D1, KIF23, RSBN1L, DHX15, CPA4, EIF5B, UBA52, PBRM1, DSG2, COPA, LIMA1, SMC1A, PARP1, ZDBF2, BAZ1B, GTF3C3, MTREX, HCFC1, DHX36, IGF2BP3, SF3A1, HSPA8, TUBA1C, DHX37, RPLP1,
YTHDC2, ATP1A1, MGA, ATXN2, DDX21, RIF1, TXN, DMBT1, LARP1B, ILF3, OBI1, FASN, PPM1B, TOP2A, UTP14C, G3BP1, MYO6, CEP350, MYH10, DHX30, RPS4X, SFPQ, BMS1, BLMH, PRPF40A,
CLNS1A, RPS8, SMARCA1, MRPS31, PABPC1, EIF3C, EFTUD2, POLR2B, IRS4, LMO7, PRKDC, ATXN2L, XRN1, NOM1, GTF3C2, H1-2, RFC1, EPRS1, SRPK2, EIF2AK3, RAD50, KIF2A, RPSA, TAB3, RPSA2,
MATR3, H2AC12, FAM120C, SMC4, THOC2, HBB, RPS6, AMOT, BPIFA1, NAT10, SMC2, EPB41L3, HNRNPR, PRSS2, HNRNPAB, HNRNPK, RPS26, TBR1, CCAR2, IPO8, ACTA2, ARHGEF2, HNRNPF, HBD, HNRNPA1,
SMARCC2, RBM10, EDC4, LARP4B, ANXA2P2, CLTC, CKAP5, EIF4G3, DHX57, GTF3C1, CPSF2, ADAR, EIF3A, LARP4, CEP170, GNL2, SBF1, RB1CC1, ANXA1, LYZ, HSPH1, RPL3, IGHMBP2, FMNL2, ZC3H18,
WDR6, RPS18, DNAJC13, ZFR, MAP7D2, DDB1, RPL27A, HSPB1, PRPF8, PPP1R12A, SF3B3, CHD5, AP1B1, MAP1B, POLR3A, RIOK1, HNRNPH2, ALG13, ASCC3, EIF4G1, ZC3H11B, HNRNPM, GEMIN5, POP1, OBSL1,
RBM27, SUPT5H, WDR77, TUT7, MYO1B, VCP, PRSS1, SF3B2, KRI1, OTUD4, FXR2, DDX27, HELZ, G3BP2, CAMSAP3, TRIP12, ACTG1, SRBD1, MAP1A, FAM120A, DYNC1H1, CSE1L, ACTN4, LRPPRC, TSR1,
RPS28, RPS26P11, ANKFY1, MCM10, LARP1, AHCTF1, PWP2, RPS25, RPL29, PIP, PROSER1, THRAP3, CAT, IQGAP1, SLC4A1AP, NUCLEOLIN, SUPT16H, TJP2, XAB2, BCLAF1, DOCK7, TOP1, LAS1L, TAF4, MYH9,
CPSF1, CAPRIN1, EIF3CL, HNRNPUL1, E2F7, GGCT, JAK1, XRCC5, COPB2, CCDC88A, NOP2, NUMA1, MPRIP, SPTBN1, ANXA2, DHX9, ZC3H11A, GTF2I, TUBB2B, HNRNPU, MAGED1, CAD, PRPF6, SMC3, DDX20,
MTHFD1, E4F1, CTNND1, HNRNPC, OGT, RAI14, UPF1, CDC5L, RBM5, HSPA5, DDX24, MCM3, ANKRD17, FLNB, GOLGA3, ACTN2, EXOSC10, WIZ, HNRNPCL4, U2SURP, TET2, GEMIN4, YBX1, PTPRF, SRPK1,
DIDO1, PRRC2C, ASPH, SNRNP200, NKRF, TNRC6B, AP2A1, HSPA4, FLNA, SMARCC1, FRYL, SRRT, MYL6, EIF3B, SPTBN2, UNC45A, SPECC1L, ABCF1, POLRMT, ALMS1, MYH14, SART1, MDC1, RPL23A, UTP14A,
HNRNPA1L2, HNRNPCL2, EEF1A1P5, PRSS3, SRSF7, SMARCA4, RBM19, WDR3, SUGP2, EPB41L2, PLEC, DICER1, EIF6, SCYL2, RBM28, TRIM28, ACTN1, IDE, STK38, AHNAK, DBN1

Gene list: PMC8612733-elife-71982-fig7-data1.xlsx-Sheet1-3xFlag-YBX1 IP-MS From Sheet2 YBX1
Study: PMC8612733
